Organism: Rattus norvegicus
Source: Gene Ontology annotations
Aspect: biological process
Evidence codes: IBA biological aspect of ancestor; IEA electronic annotation; IMP mutant phenotype; ISO sequence orthology; ISS sequence or structural similarity

Genes annotated directly (11):
- Srcin1 (SRC kinase signaling inhibitor 1): involved in, IMP PMID:10625663
- Rhbdf1 (rhomboid 5 homolog 1): involved in, ISS; ISO
- Il12b (interleukin 12B): acts upstream of or within, ISO
- Mir30c2 (microRNA 30c-2): acts upstream of, ISO
- Neo1 (neogenin 1): acts upstream of or within, ISO
- Rsad2 (radical S-adenosyl methionine domain containing 2): involved in, ISS; ISO
- Mir30c1 (microRNA 30c-1): acts upstream of, ISO
- Mir93 (microRNA 93): acts upstream of, ISO
- Anxa1 (annexin A1): involved in, IMP PMID:8559285
- Sergef: involved in, IBA; IEA; ISO
- Il12a (interleukin 12A): acts upstream of or within, ISO

Genes annotated directly: involved in, IEA; ISO (8):
- Adtrp (androgen-dependent TFPI-regulating protein)
- Cyp51 (cytochrome P450, family 51)
- Drd2 (dopamine receptor D2)
- Erp29 (endoplasmic reticulum protein 29)
- Frmd4a (FERM domain containing 4A)
- Hmgcr (3-hydroxy-3-methylglutaryl-CoA reductase)
- Rhbdf2 (rhomboid 5 homolog 2)
- Syt4 (synaptotagmin 4)

Genes annotated directly: involved in, ISO (4):
Apoe, Drd3, Drd4, Ins2

Further genes annotated to more specific terms (78):
- Abcc8 (ATP binding cassette subfamily C member 8)
- Acvr1c (activin A receptor type 1C)
- Adra2a (adrenoceptor alpha 2A)
- Anxa5 (annexin A5)
- Bmp8a (bone morphogenetic protein 8a)
- Ccn3 (cellular communication network factor 3)
- Cd200 (Cd200 molecule)
- Chga (chromogranin A)
- Crhr2 (corticotropin releasing hormone receptor 2)
- Eny2 (ENY2, transcription and export complex 2 subunit)
- Epha5 (EPH receptor A5)
- F2r (coagulation factor II (thrombin) receptor)
- Fam3d (FAM3 metabolism regulating signaling molecule D)
- Fkbp1b (FKBP prolyl isomerase 1B)
- Foxo1 (forkhead box O1)
- Ghrl (ghrelin and obestatin prepropeptide)
- Ghsr (growth hormone secretagogue receptor)
- Gnao1 (G protein subunit alpha o1)
- Gnaz (G protein subunit alpha z)
- Hadh (hydroxyacyl-CoA dehydrogenase)
- Hdac1 (histone deacetylase 1)
- Idh2 (isocitrate dehydrogenase (NADP(+)) 2)
- Idua (alpha-L-iduronidase)
- Ifnb1 (interferon beta 1)
- Il1b (interleukin 1 beta)
- Inhbb (inhibin subunit beta B)
- Irs1 (insulin receptor substrate 1)
- Jagn1 (jagunal vesicle mediated transporter 1)
- Kcnb1 (potassium voltage-gated channel subfamily B member 1)
- Kcnj11 (potassium inwardly-rectifying channel, subfamily J, member 11)
- Kcnq1 (potassium voltage-gated channel subfamily Q member 1)
- Klf7 (KLF transcription factor 7)
- Madd (MAP-kinase activating death domain)
- Map4k4 (mitogen-activated protein kinase kinase kinase kinase 4)
- Midn (midnolin)
- Mir146a (microRNA 146a)
- Mir199a2 (microRNA 199a-2)
- Mir19a (microRNA 19a)
- Mir19b1 (microRNA 19b-1)
- Mir19b2 (microRNA 19b-2)
- Mtnr1a (melatonin receptor 1A)
- Mtnr1b (melatonin receptor 1B)
- Mup4l1 (major urinary protein 4 like 1)
- Ndufaf2 (NADH:ubiquinone oxidoreductase complex assembly factor 2)
- Nme4 (NME/NM23 nucleoside diphosphate kinase 4)
- Nmu (neuromedin U)
- Nmur1 (neuromedin U receptor 1)
- Nos1 (nitric oxide synthase 1)
- Npff (neuropeptide FF-amide peptide precursor)
- Nr1h3 (nuclear receptor subfamily 1, group H, member 3)
- Oprm1 (opioid receptor, mu 1)
- Oxct2a (3-oxoacid CoA transferase 2A)
- Pde1c (phosphodiesterase 1C)
- Pde3b (phosphodiesterase 3B)
- Pde4c (phosphodiesterase 4C)
- Pde8b (phosphodiesterase 8B)
- Pfkl (phosphofructokinase, liver type)
- Pim3 (Pim-3 proto-oncogene, serine/threonine kinase)
- Ppp3ca (protein phosphatase 3 catalytic subunit alpha)
- Prkn (parkin RBR E3 ubiquitin protein ligase)
- Psmd9 (proteasome 26S subunit, non-ATPase 9)
- Ptger3 (prostaglandin E receptor 3)
- Ptpmt1 (protein tyrosine phosphatase, mitochondrial 1)
- Ptpn11 (protein tyrosine phosphatase, non-receptor type 11)
- Rab11fip1 (RAB11 family interacting protein 1)
- Rab11fip3 (RAB11 family interacting protein 3)
- Rab11fip5 (RAB11 family interacting protein 5)
- Rest (RE1-silencing transcription factor)
- Rptor (regulatory associated protein of MTOR, complex 1)
- Sirt4 (sirtuin 4)
- Srebf1 (sterol regulatory element binding transcription factor 1)
- Srrm3 (serine/arginine repetitive matrix 3)
- Stxbp5l (syntaxin binding protein 5L)
- Sytl4 (synaptotagmin-like 4)
- Tbc1d1 (TBC1 domain family member 1)
- Ucp2 (uncoupling protein 2)
- Uts2 (urotensin 2)
- Vsnl1 (visinin-like 1)

GO term: negative regulation of protein secretion
Any process that stops, prevents, or reduces the frequency, rate or extent of the controlled release of a protein from a cell.
Identifier: GO:0050709
Synonyms: down regulation of protein secretion; down-regulation of protein secretion; downregulation of protein secretion
Parent terms: is a regulation of protein secretion; is a negative regulation of protein transport; is a negative regulation of secretion by cell
Regulates: negatively regulates protein secretion
Child terms with annotated genes: negative regulation of insulin secretion (61); negative regulation of Wnt protein secretion (1); negative regulation of adiponectin secretion (5); negative regulation of secretion of lysosomal enzymes (2); negative regulation of renin secretion into blood stream (2); negative regulation of pancreatic amylase secretion (1); negative regulation of prolactin secretion (1); negative regulation of matrix metallopeptidase secretion (8)
